PFOCR Pathway Figure Associations 2023
Organism: Homo sapiens
Source: Harmonizome

PMC2704458__F2: CDK5, FOSB, HDAC1, HDAC5
  Histone Acetylation in Drug Addiction (Pathway Figure Optical Character Recognition, )
PMC1976331__F1: F10, F11, F9
  Linking Metabolic QTLs with Network and cis-eQTLs Controlling Biosynthetic Pathways (Pathway Figure Optical Character Recognition, )
PMC2657945__F2: RHEB, TSC1, TSC2
  Regulation of the mTORC1 pathway by two distinct small GTPases (Pathway Figure Optical Character Recognition, )
PMC2933206__F7: APC, CDH1, LEF1
  Hypothetical model of how Str1 may affect cellular behavior via the Beta-catenin/LEF signal transduction pathway (Pathway Figure Optical Character Recognition, )
PMC2933174__F6: BCL2, EGF, MTOR
  Model depicting a novel mechanism by which cetuximab induces autophagy (Pathway Figure Optical Character Recognition, )
PMC3122626__F4: ACE2, LMO1, NRG1, RAC1
  Key cellular signaling cascades regulating morphogenesis in C (Pathway Figure Optical Character Recognition, )
PMC2831042__F7: AKT1, CDC42, RAC1
  Proposed model of neurite outgrowth pathway in postnatal SVZ/RMS-derived neurons (Pathway Figure Optical Character Recognition, )
PMC3096649__F7: CAV1, GRB2, IGF1, IGF1R, IRS1, SHE
  IGF1R Signaling in Ewing Sarcoma Is Shaped by Clathrin-/Caveolin-Dependent Endocytosis (Pathway Figure Optical Character Recognition, )
PMC1201514__F1: CDS1, GPI, PSD2
  Regulation of the PIS1-encoded Phosphatidylinositol Synthase in Saccharomyces cerevisiae by Zinc (Pathway Figure Optical Character Recognition, )
PMC3187166__F1: CS, GAPDH, PTS
  Selected part of the central metabolism in C (Pathway Figure Optical Character Recognition, )
PMC151063__F9: BAX, DDR1, MDM2
  p53 induction and activation of DDR1 kinase counteract p53-mediated apoptosis and influence p53 regulation through a positive feedback loop (Pathway Figure Optical Character Recognition, )
PMC3039931__F2: CARD9, MALT1, MYD88, SYK, TEC
  Tyrosine kinase pathways leading to CARD9 and TLR signaling responses (Pathway Figure Optical Character Recognition, )
PMC3226689__F7: DDC, EGFR, FOS, MSN
  Hole-in-One Mutant Phenotypes Link EGFR/ERK Signaling to Epithelial Tissue Repair in Drosophila (Pathway Figure Optical Character Recognition, )
PMC2990476__F3: PIK3IP1, SLC12A7, THEM4
  Functional network identified by genes in the single nucleotide polymorphism (SNP) component using independent component analysis (Pathway Figure Optical Character Recognition, )
PMC2958210__F12: CA3, CCK, KLHL27, PC, SON
  Selective populations of hippocampal interneurons express ErbB4 and their number and distribution is altered in ErbB4 knockout mice (Pathway Figure Optical Character Recognition, )
PMC1852792__F6: FAAP100, FAAP24, UBE2T
  A hypothetical model for association of four subcomplexes in the FA core complex (Pathway Figure Optical Character Recognition, )
PMC3246786__F2: CD40, CYLD, RELB, TAB2, TRAF2, TRAF3
  The role of CYLD in canonical and noncanonical NFKB pathway (Pathway Figure Optical Character Recognition, )
PMC2570214__F8: EGF, RHEB, TSC1, TSC2
  Anti-EGFR Antibody Efficiently and Specifically Inhibits Human TSC2-/- Smooth Muscle Cell Proliferation. Possible Treatment Options for TSC and LAM (Pathway Figure Optical Character Recognition, )
PMC1852756__F2: PHAX, PRMT5, RAN, TGS1, XPO1
  The small nuclear ribonucleoprotein biogenesis pathway (Pathway Figure Optical Character Recognition, )
PMC2721689__F1: AGO3, DGCR8, DROSHA
  Structural and functional modules in RNA interference (Pathway Figure Optical Character Recognition, )
PMC1082717__F1: HIF1A, MTOR, MYC, ODC1
  The mTOR pathway and the potential intersection with LMP2A-activated PI3-kinase/Akt signaling (Pathway Figure Optical Character Recognition, )
PMC2911016__F1: ATF2, ELK1, MAPKAPK2
  "Go upstream, young man": lessons learned from the p38 saga. (Pathway Figure Optical Character Recognition, )
PMC2982146__F7: ARF1, GBF1, PI4KB
  Viral Reorganization of the Secretory Pathway Generates Distinct Organelles for RNA Replication (Pathway Figure Optical Character Recognition, )
PMC2712786__F1: BAD, BID, BIK, BMF, HRK
  Pathways of extrinsic and intrinsic apoptosis, highlighting roles of Bcl-2 family members (Pathway Figure Optical Character Recognition, )
PMC3128433__F3: C3, CD55, CD59
  Complement cascade, hemolyisis, and eculizumab (Pathway Figure Optical Character Recognition, )
PMC2678071__F1: LIF, LIFR, OSM, SOCS3, STAT3
  Graphical representation of the gp130/JAK/STAT pathway (Pathway Figure Optical Character Recognition, )
PMC3084294__F4: CIT, MAL, MET
  The Complete Genome Sequence of 'Candidatus Liberibacter solanacearum', the Bacterium Associated with Potato Zebra Chip Disease (Pathway Figure Optical Character Recognition, )
PMC2600414__F1: HES1, MYC, NOTCH1
  The PTEN/AKT Pathway in NOTCH1-induced leukemia (Pathway Figure Optical Character Recognition, )
PMC2633249__F3: AMFR, BAD, FLT1, RAC1
  Enzymatic function of multiple origins regulates the progression of colorectal cancer and the development of metastases (Pathway Figure Optical Character Recognition, )
PMC2719424__F8: ADAM17, CXCL8, DUOX1, EGFR, SRC, TGFA
  DUOX1 involvement in TLR-mediated IL-8 production in response to bacterial stimuli (Pathway Figure Optical Character Recognition, )
